Organism: Sus scrofa
Source: miEAA, miRBase Seed family mature

microRNAs (1):
- ssc-miR-135

microRNA set: AUGGCUU
